# ZNF221 (zinc finger protein 221)

Organism: Homo sapiens
Source: GTRD 20.06
Method: at least one ChIP-seq meta-cluster of the factor in the promoter, -1000 to +100 bp from the transcription start site

Bound genes (6):
AL627171.1, C11orf68, DRAP1, ENSG00000267001, RBM17, SLC39A3
